formaldehyde catabolic process
Aspergillus nidulans FGSC A4, Gene Ontology annotations

The chemical reactions and pathways resulting in the breakdown of formaldehyde (methanal, H2C=O), the simplest aldehyde.

Identifier: GO:0046294
Synonyms: formaldehyde breakdown; formaldehyde catabolism; formaldehyde degradation; methanal catabolic process; methanal catabolism
Parent terms: is a small molecule catabolic process; is a aldehyde catabolic process; is a formaldehyde metabolic process; is a cellular detoxification of aldehyde
Aspect: biological process
Evidence codes: IBA biological aspect of ancestor; IEA electronic annotation

Genes annotated directly (3):
- AN11015: involved in, IEA
- ANIA_07632 (bifunctional alcohol dehydrogenase/S-(hydroxymethyl)glutathione dehydrogenase): involved in, IBA; IEA
- ANIA_08782 (S-formylglutathione hydrolase): involved in, IEA
